Organism: Mus musculus
Source: Gene Ontology annotations
Aspect: molecular function
Evidence codes: IBA biological aspect of ancestor; IDA direct assay; IEA electronic annotation; IGI genetic interaction; IMP mutant phenotype; ISO sequence orthology; ISS sequence or structural similarity; TAS traceable author statement

Genes annotated directly (18):
- Alk (anaplastic lymphoma kinase): enables, IEA; IBA; ISO; ISS PMID:9053841
- Csf1r (colony stimulating factor 1 receptor): enables, IDA PMID:2408759; IEA
- Ddr2 (discoidin domain receptor family, member 2): enables, IEA; ISS; ISO
- Egfr (epidermal growth factor receptor): enables, IMP (part of epidermal growth factor receptor signaling pathway) PMID:12399441; IDA (part of ERBB2-EGFR signaling pathway; occurs in plasma membrane; directly positively regulates protein tyrosine kinase activity) PMID:21897861; IMP (part of epidermal growth factor receptor signaling pathway) PMID:23333074; IMP (part of epidermal growth factor receptor signaling pathway) PMID:23899604; 10 more
- Epha2 (Eph receptor A2): enables, IEA; IBA; ISO
- Epha4 (Eph receptor A4): enables, IDA (has input Fmr1) PMID:31439799; IEA
- Ephb4 (Eph receptor B4): enables, IEA; ISS; IBA; ISO
- Erbb2: enables, IEA; ISS; IBA; ISO
- Erbb4: enables, IDA (part of ERBB4-ERBB4 signaling pathway; occurs in plasma membrane) PMID:9168114; IDA (part of ERBB2-ERBB4 signaling pathway; occurs in plasma membrane; directly positively regulates protein tyrosine kinase activity) PMID:9556621; IDA (part of ERBB4-ERBB4 signaling pathway; occurs in plasma membrane) PMID:9556621; IEA; 3 more
- Insrr (insulin receptor-related receptor): enables, IEA; ISS; ISO
- Kit: enables, IEA; ISS; IBA; ISO
- Ltk: enables, IEA; IBA; ISO
- Musk: enables, TAS PMID:7624144; IEA; IBA
- Ntrk1: enables, IEA; ISS; IBA; ISO; 1 more
- Ret (ret proto-oncogene): enables, TAS PMID:11731455; IDA PMID:28846099; IEA; IBA; 1 more
- Ror1: enables, TAS PMID:10231392
- Ror2: enables, TAS PMID:10231392; IEA; IBA
- Tek: enables, IEA; IBA; ISO

Genes annotated directly: enables, IEA; IBA (10):
Axl Epha1 Epha5 Flt3 Mertk Mst1r Ntrk3 Ros1 Tie1 Tyro3

Genes annotated directly: enables, IEA (17):
- Epha6 (Eph receptor A6)
- Kdr
- Fgfr1 (fibroblast growth factor receptor 1)
- Ephb1 (Eph receptor B1)
- Epha8 (Eph receptor A8)
- Ephb3 (Eph receptor B3)
- Insr (insulin receptor)
- Igf1r (insulin-like growth factor I receptor)
- Epha3 (Eph receptor A3)
- Epha7 (Eph receptor A7)
- Ephb2 (Eph receptor B2)
- Fgfr4 (fibroblast growth factor receptor 4)
- Ddr1 (discoidin domain receptor family, member 1)
- Pdgfrb (platelet derived growth factor receptor, beta polypeptide)
- Met
- Fgfr2 (fibroblast growth factor receptor 2)
- Fgfr3 (fibroblast growth factor receptor 3)

Genes annotated directly: enables, IEA; ISO (4):
- Ntrk2
- Flt1
- Pdgfra (platelet derived growth factor receptor, alpha polypeptide)
- Flt4

Shown not to apply (3):
- Ptk7: enables, IDA PMID:15019986
- Ror1 : enables, IBA
- Ryk: enables, IBA

Further genes annotated to more specific terms (15):
- Ephb6 (Eph receptor B6)
- Efemp1 (epidermal growth factor-containing fibulin-like extracellular matrix protein 1)
- Nrp1 (neuropilin 1)
- Mup1 (major urinary protein 1)
- Mup11 (major urinary protein 11)
- Nrg2 (neuregulin 2)
- Mup4 (major urinary protein 4)
- Mup2 (major urinary protein 2)
- Pdgfrl (platelet-derived growth factor receptor-like)
- Nrp2 (neuropilin 2)
- Epha10 (Eph receptor A10)
- Mup3 (major urinary protein 3)
- Fbxw7as1 (F-box and WD-40 domain protein 7 antisense transcript 1)
- Fgfrl1 (fibroblast growth factor receptor-like 1)
- Mup5 (major urinary protein 5)

GO term: transmembrane receptor protein tyrosine kinase activity
Combining with a signal and transmitting the signal from one side of the membrane to the other to initiate a change in cell activity by catalysis of the reaction: ATP + a protein-L-tyrosine = ADP + a protein-L-tyrosine phosphate.
Identifier: GO:0004714
Parent terms: is a protein tyrosine kinase activity; is a transmembrane receptor protein kinase activity
Child terms with annotated genes: ephrin receptor activity (16); epidermal growth factor receptor activity (4); fibroblast growth factor receptor activity (5); hepatocyte growth factor receptor activity (1); insulin receptor activity (9); insulin-like growth factor receptor activity (1); macrophage colony-stimulating factor receptor activity (1); platelet-derived growth factor receptor activity (3); stem cell factor receptor activity (1); vascular endothelial growth factor receptor activity (7); placental growth factor receptor activity (1); protein tyrosine kinase collagen receptor activity (2); brain-derived neurotrophic factor receptor activity (1)
